# RP5-1085F17.3

Organism: Homo sapiens
Source: miEAA, NPInter mature

microRNAs (2):
hsa-miR-106a-3p, hsa-miR-224-5p
